Organism: Homo sapiens
Source: Enrichr library DisGeNET
Set type: genes associated with a disease
Resource: https://www.disgenet.org

Genes (27):
ALPL, CENPF, COL11A1, COL2A1, FLNA, FLNB, GBA1, GDF5, GRHL3, LBR, LMNA, LPAR1, NEK8, OSTM1, OXT, PDGFRA, PHGDH, PROCR, PTEN, PTH1R, PTPN11, RDH10, RNU4ATAC, SLC26A2, SLC35D1,
TRIP11, ZMPSTE24

Set: Fetal Death
